TDRD9
Homo sapiens, Harmonizome dataset Pathway Commons Protein-Protein Interactions

tudor domain containing 9.  (NCBI Entrez Gene Database, 122402)

Link: http://www.ncbi.nlm.nih.gov/gene/122402
Set type: interacting protein
Association: protein-protein associations from low-throughput or high-throughput protein-protein interaction data
Measurement: association by data aggregation

Genes (9):
- MLF1 (myeloid leukemia factor 1)
- HSP90AA1 (heat shock protein 90 alpha family class A member 1)
- STIP1 (stress induced phosphoprotein 1)
- AARSD1 (alanyl-tRNA synthetase domain containing 1)
- NUDC (nuclear distribution C, dynein complex regulator)
- NUDCD3 (NudC domain containing 3)
- UBC (ubiquitin C)
- CACYBP (calcyclin binding protein)
- PPP2R1A (protein phosphatase 2 scaffold subunit Aalpha)
